Tenofovir
Homo sapiens, Harmonizome dataset DrugBank Drug Targets

Link: http://www.drugbank.ca/drugs/DB00300
Set type: drug
Association: protein-drug associations by manual literature curation
Measurement: association by literature curation

Genes (10):
- ABCC10 (ATP binding cassette subfamily C member 10)
- ABCC2 (ATP binding cassette subfamily C member 2)
- ABCC4 (ATP binding cassette subfamily C member 4 (PEL blood group))
- AK2 (adenylate kinase 2)
- AK4 (adenylate kinase 4)
- CYP1A2 (cytochrome P450 family 1 subfamily A member 2)
- NME1 (NME/NM23 nucleoside diphosphate kinase 1)
- NME2 (NME/NM23 nucleoside diphosphate kinase 2)
- SLC22A6 (solute carrier family 22 member 6)
- SLC22A8 (solute carrier family 22 member 8)
